Pteronotus quadridens: curated Gene Ontology annotations
Source: UniProt-GOA
Evidence codes: ISS sequence or structural similarity

mitochondrial inner membrane (cellular component, GO:0005743)
- MT-CYB (Cytochrome b): located in, ISS
